Organism: Mus musculus
Source: Gene Ontology annotations
Aspect: molecular function
Evidence codes: IBA biological aspect of ancestor; IDA direct assay; IEA electronic annotation; ISO sequence orthology

Genes annotated directly (2):
- Ugt3a2 (UDP glycosyltransferases 3 family, polypeptide A2): enables, IDA PMID:22621930; IEA; ISO; ISO PMID:22621930
- Ugt3a1 (UDP glycosyltransferases 3 family, polypeptide A1): enables, IDA PMID:22621930; IEA; ISO; ISO PMID:22621930

Genes annotated directly: enables, IEA (23):
A3galt2 A4galt A4gnt Abo Gbgt1 Ggta1 Glt6d1 Glt6d2 Glt8d1 Glt8d2 Gltd3 Ugt1a5 Ugt2a1 Ugt2a2 Ugt2a3 Ugt2b1 Ugt2b34 Ugt2b35 Ugt2b36 Ugt2b37 Ugt2b38 Ugt2b5 Ugt8a

Genes annotated directly: enables, IEA; IBA (7):
Ugt1a6b, Ugt1a2, Ugt1a6a, Ugt1a9, Ugt1a8, Ugt1a1, Ugt1a7c

Genes annotated directly: enables, IBA (5):
B3galnt2, B3gnt6, B3gnt7, B3gnt8, B3gnt9

Further genes annotated to more specific terms (115):
Alg13, Alg5, B3galnt1, B3galt1, B3galt2, B3galt4, B3galt5, B3galt6, B3gat1, B3gat2, B3gat3, B3glct, B3gnt2, B3gnt3, B3gnt4, B3gnt5, B4galnt1, B4galnt2, B4galnt3, B4galnt4, B4galt1, B4galt2, B4galt3, B4galt4, B4galt5,
B4galt6, B4galt7, B4gat1, C1galt1, Chpf, Chpf2, Chsy1, Chsy3, Colgalt1, Colgalt2, Csgalnact1, Csgalnact2, Eogt, Epm2a, Ext1, Ext2, Extl1, Extl2, Extl3, Galnt1, Galnt10, Galnt11, Galnt12, Galnt13, Galnt14,
Galnt15, Galnt16, Galnt17, Galnt18, Galnt2, Galnt3, Galnt4, Galnt5, Galnt6, Galnt7, Galnt9, Galntl6, Gcnt1, Gcnt2, Gcnt3, Gcnt4, Gcnt7, Glt28d2, Gxylt1, Gxylt2, Gyg1, Gys1, Gys2, Has1, Has2,
Has3, Hexa, Hexb, Lalba, Large1, Large2, Lfng, Mfng, Mgat1, Mgat2, Mgat3, Mgat4a, Mgat4b, Mgat4c, Mgat4d, Mgat4e, Mgat4f, Mgat5, Mgat5b, Ogt, Piga, Pigp, Pigq, Pigyl, Plod3,
Poglut1, Poglut2, Poglut3, Pomgnt1, Pomgnt2, Qtgal, Rfng, Rxylt1, Ugcg, Uggt1, Uggt2, Wdfy3, Xxylt1, Xylt1, Xylt2

GO term: UDP-glycosyltransferase activity
Catalysis of the transfer of a glycosyl group from a UDP-sugar to a small hydrophobic molecule.
Identifier: GO:0008194
Parent terms: is a glycosyltransferase activity
Child terms with annotated genes: acetylglucosaminyltransferase activity (45); acetylgalactosaminyltransferase activity (32); glucuronosyltransferase activity (34); UDP-galactosyltransferase activity (28); UDP-glucosyltransferase activity (15); UDP-xylosyltransferase activity (11); hyaluronan synthase activity (3)
